# uroporphyrinogen decarboxylase activity

Organism: Xenopus laevis
Source: Gene Ontology annotations
Aspect: molecular function
Evidence codes: IEA electronic annotation

Catalysis of the reaction: uroporphyrinogen-III = coproporphyrinogen + 4 CO2.

Genes annotated directly (2):
- urod.L (uroporphyrinogen decarboxylase L homeolog): enables, IEA
- urod.S (uroporphyrinogen decarboxylase S homeolog): enables, IEA

Identifier: GO:0004853
Parent terms: is a carboxy-lyase activity
